FAM91A1 (Homo sapiens): relations recorded in curated interaction databases

FAM91A1 interacts with AATK (IntAct/BioGRID) [PMID 35384245]; AIFM1 (IntAct/BioGRID) [PMID 28514442]; AMZ1 (BioGRID) [PMID 33961781]; ANAPC4 (BioGRID) [PMID 29549242]; AQP3 (BioGRID) [PMID 33961781]; ARF6 (BioGRID) [PMID 34079125]; ARL10 (BioGRID) [PMID 35844135]; ATG7 (BioGRID) [PMID 33961781]; ATG9A (BioGRID) [PMID 34369648]; B3GAT1 (BioGRID) [PMID 34079125]; B4GALT2 (BioGRID) [PMID 33961781]; BAG2 (BioGRID) [PMID 33961781]; BET1 (IntAct/BioGRID) [PMID 29568061]; BRD7 (BioGRID) [PMID 30940648]; C17orf75 (IntAct/BioGRID) [PMID 26186194, 28514442, 33961781]; C3orf18 (BioGRID) [PMID 33961781]; C9orf78 (BioGRID) [PMID 35241646]; CDC25A (BioGRID) [PMID 27432908]; CDC42 (BioGRID) [PMID 31871319]; CDH1 (BioGRID) [PMID 25468996]; CENPA (BioGRID) [PMID 34079125]; CFTR (IntAct) [PMID 26618866]; CHRM4 (IntAct/BioGRID) [PMID 28514442, 33961781]; CLEC16A (BioGRID) [PMID 36538041]; CTAG1A (BioGRID) [PMID 33961781].
FAM91A1 interacts with CTAG1B (BioGRID) [PMID 33961781]; CUL3 (BioGRID) [PMID 35563538]; CXCR4 (BioGRID) [PMID 33961781]; DDHD1 (BioGRID) [PMID 33961781]; DHDH (BioGRID) [PMID 33961781]; DIRAS3 (BioGRID) [PMID 34079125]; DRG1 (BioGRID) [PMID 35271311]; DYNC1LI1 (BioGRID) [PMID 28718761]; EBAG9 (BioGRID) [PMID 34079125]; EDNRB (BioGRID) [PMID 33961781]; EEF1AKMT3 (BioGRID) [PMID 33961781]; EFTUD2 (BioGRID) [PMID 28515276]; EPHA5 (IntAct/BioGRID) [PMID 35384245]; ESR1 (IntAct/BioGRID) [PMID 31527615]; FAM174A (BioGRID) [PMID 33961781]; FAS (IntAct/BioGRID) [PMID 26186194, 28514442, 33961781]; FBXW5 (BioGRID) [PMID 33961781]; FBXW7 (BioGRID) [PMID 33658012]; FGF8 (IntAct/BioGRID) [PMID 28514442, 33961781]; FHIP2A (IntAct/BioGRID) [PMID 34882091]; FHIP2B (IntAct/BioGRID) [PMID 34882091]; FIS1 (BioGRID) [PMID 33961781]; GABARAPL1 (IntAct) [PMID 20562859]; GBF1 (BioGRID) [PMID 31519766]; GJD3 (BioGRID) [PMID 34079125].
FAM91A1 interacts with GOLGA1 (BioGRID) [PMID 34079125]; H2BC21 (BioGRID) [PMID 35271311]; HCST (BioGRID) [PMID 33961781]; HLA-B (IntAct/BioGRID) [PMID 26186194, 28514442, 33961781]; HMGN5 (BioGRID) [PMID 35271311]; HOOK1 (BioGRID) [PMID 28718761]; HOOK2 (IntAct) [PMID 34882091]; HOOK3 (BioGRID) [PMID 28718761]; HRAS (IntAct) [PMID 30194290]; HUWE1 (BioGRID) [PMID 25147182]; HVCN1 (BioGRID) [PMID 33961781]; IFITM3 (BioGRID) [PMID 34709727]; INF2 (BioGRID) [PMID 33961781]; KDELR2 (BioGRID) [PMID 33961781]; KLHL34 (BioGRID) [PMID 33961781]; KRAS (IntAct/BioGRID) [PMID 30194290, 34079125]; LAMP1 (IntAct/BioGRID) [PMID 29568061, 34079125]; LAMP2 (BioGRID) [PMID 34079125]; LAMTOR1 (BioGRID) [PMID 34079125]; LHFPL4 (BioGRID) [PMID 33961781]; LMAN1 (BioGRID) [PMID 34079125]; MAGEA9 (BioGRID) [PMID 33961781]; MAGEA9B (BioGRID) [PMID 33961781]; MAP1LC3B (IntAct) [PMID 20562859]; MAP2K2 (BioGRID) [PMID 33961781].
FAM91A1 interacts with MAP7 (BioGRID) [PMID 33961781]; MARCKS (BioGRID) [PMID 34079125]; MED4 (IntAct/BioGRID) [PMID 25281560]; NRAS (IntAct/BioGRID) [PMID 30194290]; NSUN5P1 (BioGRID) [PMID 33961781]; NTRK1 (BioGRID) [PMID 25921289]; NUBP2 (BioGRID) [PMID 33961781]; NUDCD1 (IntAct) [PMID 29021621]; NUDT1 (BioGRID) [PMID 35831314]; PHLPP1 (BioGRID) [PMID 33397691]; PLEKHA4 (BioGRID) [PMID 31091453]; PLEKHG7 (BioGRID) [PMID 33961781]; PLPPR4 (BioGRID) [PMID 33961781]; PPM1H (IntAct/BioGRID) [PMID 27880917]; PSME3 (BioGRID) [PMID 35831314]; PUDP (BioGRID) [PMID 33961781]; RAB11A (BioGRID) [PMID 34079125, 37232246]; RAB25 (BioGRID) [PMID 37232246]; RAB2A (BioGRID) [PMID 34079125]; RAB35 (BioGRID) [PMID 34079125]; RAB3B (BioGRID) [PMID 34079125]; RAB4A (BioGRID) [PMID 34079125, 37232246]; RAB5A (BioGRID) [PMID 34079125]; RAB5C (BioGRID) [PMID 34079125]; RAB9A (BioGRID) [PMID 34079125].
FAM91A1 interacts with RAC1 (BioGRID) [PMID 31871319]; RAC2 (BioGRID) [PMID 31871319]; RAC3 (BioGRID) [PMID 31871319]; RAF1 (BioGRID) [PMID 36244648]; RECQL4 (BioGRID) [PMID 29229926]; RHOB (BioGRID) [PMID 34079125]; RHOD (BioGRID) [PMID 31871319]; RHOF (BioGRID) [PMID 31871319]; RHOG (BioGRID) [PMID 31871319]; RHOH (BioGRID) [PMID 31871319]; RND2 (BioGRID) [PMID 31871319]; RNF19B (IntAct/BioGRID) [PMID 28514442, 33961781]; SHARPIN (BioGRID) [PMID 33961781]; SLC18A1 (BioGRID) [PMID 33961781]; SLC22A8 (BioGRID) [PMID 33961781]; SLC5A5 (BioGRID) [PMID 33961781]; SNX21 (IntAct/BioGRID) [PMID 28514442]; SSR2 (BioGRID) [PMID 33961781]; STX4 (BioGRID) [PMID 34079125]; STX6 (BioGRID) [PMID 34079125]; STX7 (BioGRID) [PMID 34079125]; STYX (BioGRID) [PMID 27432908]; SULT1C4 (BioGRID) [PMID 33961781]; SV2A (BioGRID) [PMID 33961781]; SYBU (BioGRID) [PMID 33961781].
FAM91A1 interacts with TGOLN2 (IntAct/BioGRID) [PMID 29568061]; TMEM17 (IntAct/BioGRID) [PMID 26638075]; TMEM216 (IntAct/BioGRID) [PMID 26638075]; TMT1A (BioGRID) [PMID 34079125]; TNFAIP6 (BioGRID) [PMID 33961781]; TP53 (BioGRID) [PMID 32807901]; TRIM52 (BioGRID) [PMID 33961781]; TRIM67 (BioGRID) [PMID 36215168]; TUBB (BioGRID) [PMID 33961781]; TXNIP (IntAct/BioGRID) [PMID 28514442, 33961781]; UBXN6 (BioGRID) [PMID 33961781]; UBXN7 (BioGRID) [PMID 26389662]; XPO1 (BioGRID) [PMID 26673895]; ZFPL1 (BioGRID) [PMID 34079125]; ZNF397 (IntAct/BioGRID) [PMID 26186194, 28514442, 33961781]; ZRANB1 (BioGRID) [PMID 35944360].